rrna processing
Homo sapiens, Harmonizome dataset GO Biological Process Annotations 2015

Any process involved in the conversion of a primary ribosomal RNA (rRNA) transcript into one or more mature rRNA molecules. (Gene Ontology, GO_0006364)

Link: http://amigo.geneontology.org/amigo/term/GO:0006364
Set type: biological process

Genes (133):
NOL9, IMP4, IMP3, NOC4L, NGDN, CHD7, RPL11, GEMIN4, DIS3L2, EXOSC7, NOP2, NSA2, EXOSC4, RPL14, NOP56, DIS3L, NOP58, MRM1, UTP14C, UTP18, RPS7, UTP11, HEATR1, EXOSC2, WDR55,
RPSA, MPHOSPH10, DDX21, MRM2, DDX47, RPS28, TFB2M, WDR36, EXOSC9, RPS16, RPL7, SRFBP1, ERI1, PDCD11, ISG20, EXOSC5, NOP10, WDR12, RRP1, UTP4, SAMTOR, RNASEL, METTL25B, FTSJ3, UTP15,
PA2G4, LAS1L, NHP2, RRP9, RPS17, TSR3, UTP14A, POP4, SUV39H1, MRM3, RPS6, WBP11, MTERF4, NOL11, FCF1, DDX51, TBL3, NOP14, UTP25, MTREX, SART1, KRR1, RBFA, UTP20, RPS24,
UTP23, ERI3, RRP8, DCAF13, DIS3, RRP1B, RPS14, LSM6, SBDS, PES1, TSR2, NOL8, DIMT1, NAF1, GTF2H5, NSUN5, TENT4B, YBEY, RPL5, RPS8, BUD23, EXOSC8, NSUN4, MPHOSPH6, DKC1,
RRP7A, EXOSC3, WDR46, EMG1, EIF4A3, SIRT1, EXOSC1, C1D, DDX56, GAR1, EXOSC6, RPL26, FRG1, NPM3, BYSL, RPS19, RPF2, TFB1M, RPF1, METTL15, WDR3, NOLC1, UTP3, FBL, RRP36,
RPS15, RPL35A, NOL6, RPS21, UTP6, EXOSC10, METTL16, BOP1
